# zf-B box

Organism: Homo sapiens
Source: Enrichr library Pfam Domains 2019
Set type: genes whose proteins contain a domain or belong to a family
Resource: https://pfam.xfam.org/

Genes (68):
TRIM60 TRIM16 TRIM56 TRIM39 TRIM49D1 TRIM47 TRIM7 TRIM49C TRIM26 TRIM58 TRIM37 TRIM23 TRIM14 TRIM10 TRIM45 TRIM74 TRIM67 TRIM34 TRIM24 TRIM29 TRIM3 TRIM49D2 TRIM59 TRIM49 TRIM5
TRIM72 TRIM44 ZBBX MID1 TRIM17 TRIM35 TRIM22 TRIM68 TRIM36 TRIM41 TRIM6 TRIM73 TRIM75 TRIM52 TRIM15 TRIM38 TRIM4 TRIM42 RNF207 TRIM46 TRIM33 TRIM13 TRIM11 TRIM50 TRIM28
TRIM21 MEFV TRIM66 TRIM62 TRIM61 TRIM2 TRIM54 TRIM48 TRIM49B TRIM65 TRIM63 PML TRIM9 TRIM71 TRIM31 TRIM27 TRIM55 MID2
